Organism: Homo sapiens
Source: Human Phenotype Ontology gene annotations

Genes with this phenotype in their diseases (25):
- CFI (complement factor I): complement factor I deficiency (OMIM:610984)
- IL2RG (interleukin 2 receptor subunit gamma): T-B+NK- severe combined immunodeficiency due to gamma chain deficiency (ORPHA:276, occasional)
- CEACAM3 (CEA cell adhesion molecule 3): Cystic fibrosis (ORPHA:586, occasional)
- TGFB1 (transforming growth factor beta 1): Cystic fibrosis (ORPHA:586, occasional)
- DCTN4 (dynactin subunit 4): Cystic fibrosis (ORPHA:586, occasional)
- GSTM3 (glutathione S-transferase mu 3): Cystic fibrosis (ORPHA:586, occasional)
- SLC9A3 (solute carrier family 9 member A3): Cystic fibrosis (ORPHA:586, occasional)
- SCNN1A (sodium channel epithelial 1 subunit alpha): Idiopathic bronchiectasis (ORPHA:60033, frequent)
- CFTR (CF transmembrane conductance regulator): Cystic fibrosis (ORPHA:586, occasional); Idiopathic bronchiectasis (ORPHA:60033, frequent)
- GCLC (glutamate-cysteine ligase catalytic subunit): Cystic fibrosis (ORPHA:586, occasional)
- CEACAM6 (CEA cell adhesion molecule 6): Cystic fibrosis (ORPHA:586, occasional)
- HMOX1 (heme oxygenase 1): Cystic fibrosis (ORPHA:586, occasional)
- RPGR (retinitis pigmentosa GTPase regulator): primary ciliary dyskinesia-retinitis pigmentosa syndrome (OMIM:300455)
- SLC26A9 (solute carrier family 26 member 9): Cystic fibrosis (ORPHA:586, occasional)
- MIF (macrophage migration inhibitory factor): Cystic fibrosis (ORPHA:586, occasional)
- SLC11A1 (solute carrier family 11 member 1): Cystic fibrosis (ORPHA:586, occasional)
- STX1A (syntaxin 1A): Cystic fibrosis (ORPHA:586, occasional)
- SCNN1B (sodium channel epithelial 1 subunit beta): Idiopathic bronchiectasis (ORPHA:60033, frequent)
- CLCA4 (chloride channel accessory 4): Cystic fibrosis (ORPHA:586, occasional)
- SLC6A14 (solute carrier family 6 member 14): Cystic fibrosis (ORPHA:586, occasional)
- SCNN1G (sodium channel epithelial 1 subunit gamma): Idiopathic bronchiectasis (ORPHA:60033, frequent)
- KCNN4 (potassium calcium-activated channel subfamily N member 4): Cystic fibrosis (ORPHA:586, occasional)
- SERPINA1 (serpin family A member 1): Cystic fibrosis (ORPHA:586, occasional)
- HFE (homeostatic iron regulator): Cystic fibrosis (ORPHA:586, occasional)
- EDNRA (endothelin receptor type A): Cystic fibrosis (ORPHA:586, occasional)

Phenotype: Recurrent Haemophilus influenzae infection
Increased susceptibility to Haemophilus influenzae infections as manifested by recurrent episodes of Haemophilus influenzae infection.
Identifier: HP:0005376
Synonyms: Chronic Haemophilus influenzae infection; Persistent Haemophilus influenzae infection; Recurrent H. influenzae infections; Recurrent Haemophilus influenzae infections
Parent terms: is a Recurrent gram-negative bacterial infections; is a Unusual Haemophilus influenzae infection
